# SAGA complex localization to transcription regulatory region

Organism: Saccharomyces cerevisiae S288C
Source: Gene Ontology annotations
Aspect: biological process
Evidence codes: IMP mutant phenotype

Any process in which a SAGA complex is transported to, or maintained in, a specific location in the transcription regulatory region of a gene.

Genes annotated directly (2):
- SEM1 (proteasome regulatory particle lid subunit SEM1): involved in, IMP PMID:23599000
- SGF29 (Sgf29p): involved in, IMP PMID:21685874

Identifier: GO:0072742
Synonyms: SAGA complex localization to promoter; SAGA complex recruitment
Parent terms: is a protein-containing complex localization
